ECI2-DT
Homo sapiens, Enrichr library lncHUB lncRNA Co-Expression

Set type: genes whose expression correlates most with the named gene across public RNA-seq samples
Resource: https://amp.pharm.mssm.edu/lnchub/

Genes (100):
ABAT, ACBD5, ACYP2, ADD1, AGGF1, AHCYL1, ANK2, APC, ARHGEF6, ASB8, ASTN1, ATP1B2, ATP6V0E2, BAALC, BBS2, C21orf140, C3orf18, CD99L2, CDKL3, CERS1, CLASP2, CLCN3, CLCN6, CPEB4, CTNND2,
DCLK2, DCTN4, DENND5A, DNAAF19, DNAJC18, DNER, DTNA, ECI2, EPCIP, EPM2A, FAM114A2, FAM187A, FBXL17, FBXW11, FEZ1, FGF1, FICD, FMN2, GABARAPL2, GDF1, GET1, GFAP, GPM6B, HADHB, HCFC2,
HDHD2, HEPACAM, HEPN1, IGIP, JAKMIP2, JAM2, KAT2B, LOC102723451, LYRM7, MAGI2, MAPK4, MAPRE2, MLC1, MOCS2, MPDZ, NDFIP1, NDUFS1, NEK1, NIM1K, NKIRAS1, NRCAM, NUDT6, PEX12, PHAX, PINK1,
PJA2, PNPLA8, PTCD2, QKI, RAB41, RDX, RFX4, RNF14, RTN4, SCRN3, SERINC1, SERINC4, SFXN5, SLC1A3, SLC23A2, SLC35B4, SYT11, TAPT1, TEX56P, TRIM23, UBE2D4, USP30, ZDHHC15, ZHX3, ZNF181
